# alcohol use disorder

Organism: Mus musculus
Source: Alliance of Genome Resources disease annotations
Evidence codes: IEA electronic annotation

A substance abuse that involves the recurring use of alcoholic beverages despite negative consequences.

Associated genes (353):
- 4930486L24Rik (RIKEN cDNA 4930486L24 gene): implicated via orthology, IEA based on CtsL1 (Dme)
- Abca1: marker via orthology, IEA based on Abca1 (Rno)
- Acads: implicated via orthology, IEA based on ACADS (Hsa)
- Acss2: implicated via orthology, IEA based on AcCoAS (Dme)
- Actg2: marker via orthology, IEA based on Actg2 (Rno)
- Actl6a: implicated via orthology, IEA based on swsn-6 (Cel)
- Actl6b: implicated via orthology, IEA based on swsn-6 (Cel)
- Adcy1: implicated via orthology, IEA based on Adcy1 (Dme)
- Adh5: implicated via orthology, IEA based on Adh5 (Rno)
- Ager: marker via orthology, IEA based on AGER (Hsa), Ager (Rno); IEA based on AGER (Hsa)
- Aif1: marker via orthology, IEA based on Aif1 (Rno)
- Akt1: implicated via orthology, IEA based on Akt (Dme)
- Akt2: implicated via orthology, IEA based on Akt (Dme)
- Akt3: implicated via orthology, IEA based on Akt (Dme)
- Aldh2 (aldehyde dehydrogenase 2, mitochondrial): implicated via orthology, IEA based on ALDH2 (Hsa)
- Alyref: implicated via orthology, IEA based on Ref1 (Dme)
- Alyref2: implicated via orthology, IEA based on Ref1 (Dme)
- Alyreffm1: implicated via orthology, IEA based on Ref1 (Dme)
- Alyreffm3 (Aly/REF export factor family member 3): implicated via orthology, IEA based on Ref1 (Dme)
- Alyreffm4: implicated via orthology, IEA based on Ref1 (Dme)
- Alyreffm6: implicated via orthology, IEA based on Ref1 (Dme)
- Alyreffm7: implicated via orthology, IEA based on Ref1 (Dme)
- Alyreffm8: implicated via orthology, IEA based on Ref1 (Dme)
- Alyreffm9: implicated via orthology, IEA based on Ref1 (Dme)
- Ankk1: implicated via orthology, IEA based on ANKK1 (Hsa)
- Apc2: marker via orthology, IEA based on APC2 (Hsa)
- App: marker via orthology, IEA based on App (Rno)
- Arf6: implicated via orthology, IEA based on Arf6 (Dme)
- Arid1a: implicated via orthology, IEA based on let-526 (Cel)
- Arid1b: implicated via orthology, IEA based on let-526 (Cel)
- Arid2: implicated via orthology, IEA based on swsn-7 (Cel)
- Arl6ip5: implicated via orthology, IEA based on Jwa (Dme)
- Atf1: implicated via orthology, IEA based on CrebB (Dme)
- Atp1a1: implicated via orthology, IEA based on eat-6 (Cel)
- Atp1a2: implicated via orthology, IEA based on eat-6 (Cel)
- Atp1a3: implicated via orthology, IEA based on eat-6 (Cel)
- Atp1a4: implicated via orthology, IEA based on eat-6 (Cel)
- Auts2: implicated via orthology, IEA based on tay (Dme)
- Avp: marker via orthology, IEA based on Avp (Rno)
- Bace1: marker via orthology, IEA based on Bace1 (Rno)
- Bbs1: implicated via orthology, IEA based on bbs-1 (Cel)
- BC051665: implicated via orthology, IEA based on CtsL1 (Dme)
- Bdnf: marker via orthology, IEA based on BDNF (Hsa), Bdnf (Rno)
- Brd7: implicated via orthology, IEA based on swsn-9 (Cel)
- Brd9: implicated via orthology, IEA based on swsn-9 (Cel)
- Calb1: marker via orthology, IEA based on Calb1 (Rno)
- Camk4: marker via orthology, IEA based on Camk4 (Rno)
- Cartpt: implicated via orthology, IEA based on CARTPT (Hsa)
- Casp3: marker via orthology, IEA based on Casp3 (Rno)
- Casp8 (caspase 8): marker via orthology, IEA based on Casp8 (Rno)
- Casp9: marker via orthology, IEA based on Casp9 (Rno)
- Cast: marker via orthology, IEA based on Cast (Rno)
- Cat: marker via orthology, IEA based on Cat (Rno)
- Cdc5l (cell division cycle 5-like): implicated via orthology, IEA based on Cdc5 (Dme)
- Cdc5lrt1: implicated via orthology, IEA based on Cdc5 (Dme)
- Cdc5lrt10: implicated via orthology, IEA based on Cdc5 (Dme)
- Cdc5lrt4: implicated via orthology, IEA based on Cdc5 (Dme)
- Cdc5lrt5: implicated via orthology, IEA based on Cdc5 (Dme)
- Cdc5lrt6: implicated via orthology, IEA based on Cdc5 (Dme)
- Cdc5lrt7: implicated via orthology, IEA based on Cdc5 (Dme)
- Cdc5lrt8: implicated via orthology, IEA based on Cdc5 (Dme)
- Cdc5lrt9: implicated via orthology, IEA based on Cdc5 (Dme)
- Cfl1: implicated via orthology, IEA based on tsr (Dme)
- Cfl2: implicated via orthology, IEA based on tsr (Dme)
- Chrm5: marker via orthology, IEA based on Chrm5 (Rno)
- Chrna1: implicated via orthology, IEA based on unc-63 (Cel)
- Chrna2: implicated via orthology, IEA based on unc-63 (Cel)
- Chrna4: implicated via orthology, IEA based on unc-63 (Cel)
- Chrna5: implicated via orthology, IEA based on unc-63 (Cel)
- Chrna6: implicated via orthology, IEA based on CHRNA6 (Hsa)
- Chrnb2: implicated via orthology, IEA based on unc-63 (Cel)
- Chrnb3 (cholinergic receptor, nicotinic, beta polypeptide 3): implicated via orthology, IEA based on unc-63 (Cel)
- Ciz1: implicated via orthology, IEA based on Pep (Dme)
- Clic1: implicated via orthology, IEA based on exc-4 (Cel)
- Clic3: implicated via orthology, IEA based on exc-4 (Cel)
- Clic4: implicated via orthology, IEA based on exc-4 (Cel), exl-1 (Cel)
- Clic5: implicated via orthology, IEA based on exc-4 (Cel), exl-1 (Cel)
- Clic6 (chloride intracellular channel 6): implicated via orthology, IEA based on exc-4 (Cel)
- Clock: implicated via orthology, IEA based on CLOCK (Hsa)
- Cnr1: marker via orthology, IEA based on Cnr1 (Rno)
- Cnr2: marker via orthology, IEA based on Cnr2 (Rno)
- Comt: implicated via orthology, IEA based on COMT (Hsa)
- Creb1: marker via orthology, IEA based on Creb1 (Rno) | implicated via orthology, IEA based on Creb1 (Rno); IEA based on Creb1 (Rno), CrebB (Dme)
- Crebbp: implicated via orthology, IEA based on nej (Dme) | marker via orthology, IEA based on Crebbp (Rno)
- Crem: implicated via orthology, IEA based on CrebB (Dme)
- Crh: marker via orthology, IEA based on Crh (Rno)
- Crhbp: implicated via orthology, IEA based on CRHBP (Hsa)
- Crhr1: implicated via orthology, IEA based on CRHR1 (Hsa)
- Ctbp1: implicated via orthology, IEA based on ctbp-1 (Cel)
- Ctbp2: implicated via orthology, IEA based on ctbp-1 (Cel)
- Cts3 (cathepsin 3): implicated via orthology, IEA based on CtsL1 (Dme)
- Cts6: implicated via orthology, IEA based on CtsL1 (Dme)
- Cts7: implicated via orthology, IEA based on CtsL1 (Dme)
- Cts8: implicated via orthology, IEA based on CtsL1 (Dme)
- Ctsj: implicated via orthology, IEA based on CtsL1 (Dme)
- Ctsl: implicated via orthology, IEA based on CtsL1 (Dme)
- Ctsll3: implicated via orthology, IEA based on CtsL1 (Dme)
- Ctsm: implicated via orthology, IEA based on CtsL1 (Dme)
- Ctsq: implicated via orthology, IEA based on CtsL1 (Dme)
- Ctsr: implicated via orthology, IEA based on CtsL1 (Dme)
- Cyp27b1: marker via orthology, IEA based on CYP27B1 (Hsa)
- Cyp2e1: marker via orthology, IEA based on CYP2E1 (Hsa), Cyp2e1 (Rno)
- Cyp46a1: marker via orthology, IEA based on Cyp46a1 (Rno)
- Dagla: marker via orthology, IEA based on Dagla (Rno)
- Daglb: marker via orthology, IEA based on Daglb (Rno)
- Dbh: implicated via orthology, IEA based on DBH (Hsa), Tbh (Dme)
- Dcx: marker via orthology, IEA based on Dcx (Rno)
- Ddx17: implicated via orthology, IEA based on Rm62 (Dme)
- Ddx5: implicated via orthology, IEA based on Rm62 (Dme)
- Dpf1: implicated via orthology, IEA based on dpff-1 (Cel)
- Dpf2: implicated via orthology, IEA based on dpff-1 (Cel)
- Dpf3: implicated via orthology, IEA based on dpff-1 (Cel)
- Drd1: implicated via orthology, IEA based on Dop1R1 (Dme)
- Drd2: implicated via orthology, IEA based on Dop2R (Dme)
- Drd3: implicated via orthology, IEA based on Dop2R (Dme)
- Drd4: implicated via orthology, IEA based on DRD4 (Hsa)
- Drd5 (dopamine receptor D5): implicated via orthology, IEA based on Dop1R1 (Dme)
- Dstn: implicated via orthology, IEA based on tsr (Dme)
- Egfr: implicated via orthology, IEA based on Egfr (Dme)
- Ep300: marker via orthology, IEA based on Ep300 (Rno) | implicated via orthology, IEA based on nej (Dme)
- Eps8l1: implicated via orthology, IEA based on aru (Dme)
- Eps8l2: implicated via orthology, IEA based on aru (Dme)
- Erbb2: implicated via orthology, IEA based on Egfr (Dme)
- Erbb3 (erb-b2 receptor tyrosine kinase 3): implicated via orthology, IEA based on Egfr (Dme)
- Erbb4: implicated via orthology, IEA based on Egfr (Dme)
- Ercc1: marker via orthology, IEA based on Ercc1 (Rno)
- Faah: implicated via orthology, IEA based on Faah (Rno)
- Fads1: implicated via orthology, IEA based on fat-3 (Cel), fat-4 (Cel)
- Fads2: implicated via orthology, IEA based on fat-3 (Cel), fat-4 (Cel)
- Fads2b: implicated via orthology, IEA based on fat-3 (Cel), fat-4 (Cel)
- Fads3: implicated via orthology, IEA based on fat-3 (Cel), fat-4 (Cel)
- Fdft1: marker via orthology, IEA based on Fdft1 (Rno)
- Fdps (farnesyl diphosphate synthetase): marker via orthology, IEA based on Fdps (Rno)
- Fgb: implicated via orthology, IEA based on sca (Dme)
- Fgf2: implicated via orthology, IEA based on Fgf2 (Rno)
- Fmr1: marker via orthology, IEA based on Fmr1 (Rno)
- Fos: marker via orthology, IEA based on Fos (Rno)
- Fosb: marker via orthology, IEA based on Fosb (Rno)
- Gabbr2: implicated via orthology, IEA based on GABBR2 (Hsa)
- Gabra2: implicated via orthology, IEA based on GABRA2 (Hsa)
- Gabrb3: implicated via orthology, IEA based on GABRB3 (Hsa)
- Gad1: implicated via orthology, IEA based on unc-25 (Cel)
- Gad2 (glutamic acid decarboxylase 2): implicated via orthology, IEA based on unc-25 (Cel)
- Gal: marker via orthology, IEA based on Gal (Rno)
- Gdnf: marker via orthology, IEA based on GDNF (Hsa), Gdnf (Rno) | implicated via orthology, IEA based on Gdnf (Rno)
- Gfap: marker via orthology, IEA based on Gfap (Rno)
- Gfi1: implicated via orthology, IEA based on pag-3 (Cel)
- Gfi1b (growth factor independent 1B): implicated via orthology, IEA based on pag-3 (Cel)
- Gpr21: implicated via orthology, IEA based on DopEcR (Dme)
- Gpr52: implicated via orthology, IEA based on DopEcR (Dme)
- Gria1 (glutamate receptor, ionotropic, AMPA1 (alpha 1)): marker via orthology, IEA based on Gria1 (Rno)
- Gria2: marker via orthology, IEA based on Gria2 (Rno)
- Grin1: implicated via orthology, IEA based on GRIN1 (Hsa)
- Grin2a: marker via orthology, IEA based on Grin2a (Rno)
- Grin2b: marker via orthology, IEA based on Grin2b (Rno) | implicated via orthology, IEA based on GRIN2B (Hsa)
- Grk1: implicated via orthology, IEA based on Gprk2 (Dme)
- Grk4: implicated via orthology, IEA based on Gprk2 (Dme)
- Grk5: implicated via orthology, IEA based on Gprk2 (Dme)
- Grk6: implicated via orthology, IEA based on Gprk2 (Dme)
- Grm5: marker via orthology, IEA based on Grm5 (Rno) | implicated via orthology, IEA based on GRM5 (Hsa); IEA based on Grm5 (Rno)
- Gsto1: implicated via orthology, IEA based on GstO1 (Dme)
- Gsto2: implicated via orthology, IEA based on GstO1 (Dme)
- Gstp1: implicated via orthology, IEA based on GSTP1 (Hsa)
- Gstp2: implicated via orthology, IEA based on GSTP1 (Hsa)
- Gstp3: implicated via orthology, IEA based on GSTP1 (Hsa)
- Hcrt: implicated via orthology, IEA based on Hcrt (Rno)
- Hdac2: implicated via orthology, IEA based on Hdac2 (Rno)
- Hmgb1: marker via orthology, IEA based on HMGB1 (Hsa); IEA based on Hmgb1 (Rno)
- Hnf4a: implicated via orthology, IEA based on nhr-49 (Cel)
- Hnf4g: implicated via orthology, IEA based on nhr-49 (Cel)
- Homer1: implicated via orthology, IEA based on homer (Dme)
- Homer2: implicated via orthology, IEA based on homer (Dme)
- Homer3: implicated via orthology, IEA based on homer (Dme)
- Hr: implicated via orthology, IEA based on Kdm3 (Dme)
- Htr1a: implicated via orthology, IEA based on Htr1a (Rno)
- Htr1b: implicated via orthology, IEA based on HTR1B (Hsa)
- Htr2a: marker via orthology, IEA based on Htr2a (Rno)
- Htr2c: implicated via orthology, IEA based on Htr2c (Rno)
- Htr3b: implicated via orthology, IEA based on HTR3B (Hsa)
- Htr7: implicated via orthology, IEA based on HTR7 (Hsa)
- Igf2: marker via orthology, IEA based on IGF2 (Hsa)
- Il10: marker via orthology, IEA based on Il10 (Rno)
- Il1b: marker via orthology, IEA based on Il1b (Rno)
- Il6: marker via orthology, IEA based on IL6 (Hsa), Il6 (Rno)
- Jmjd1c: implicated via orthology, IEA based on Kdm3 (Dme)
- Jmjd7: implicated via orthology, IEA based on JMJD7 (Dme)
- Kcnj6: implicated via orthology, IEA based on KCNJ6 (Hsa)
- Kcnma1: implicated via orthology, IEA based on slo (Dme), slo-1 (Cel)
- Kcnn2: marker via orthology, IEA based on Kcnn2 (Rno)
- Kcnu1: implicated via orthology, IEA based on slo (Dme), slo-1 (Cel)
- Kdm3a: implicated via orthology, IEA based on Kdm3 (Dme)
- Kdm3b: implicated via orthology, IEA based on Kdm3 (Dme)
- Kdm4a: implicated via orthology, IEA based on Kdm4B (Dme)
- Kdm4b: implicated via orthology, IEA based on Kdm4B (Dme)
- Kdm4c: implicated via orthology, IEA based on Kdm4B (Dme)
- Kdm4d: implicated via orthology, IEA based on Kdm4B (Dme)
- Kdm5a: implicated via orthology, IEA based on Kdm5 (Dme)
- Kdm5b: implicated via orthology, IEA based on Kdm5 (Dme)
- Kdm5c: implicated via orthology, IEA based on Kdm5 (Dme)
- Kdm5d: implicated via orthology, IEA based on Kdm5 (Dme)
- Kdm6a: implicated via orthology, IEA based on Utx (Dme)
- Kdm6b (KDM1 lysine (K)-specific demethylase 6B): implicated via orthology, IEA based on Utx (Dme)
- Lrp1: marker via orthology, IEA based on Lrp1 (Rno)
- Madd: implicated via orthology, IEA based on aex-3 (Cel)
- Maoa: implicated via orthology, IEA based on MAOA (Hsa)
- Map2k7: implicated via orthology, IEA based on jkk-1 (Cel)
- Map3k15: implicated via orthology, IEA based on nsy-1 (Cel)
- Map3k5: implicated via orthology, IEA based on nsy-1 (Cel)
- Map3k6: implicated via orthology, IEA based on nsy-1 (Cel)
- Map4k1: implicated via orthology, IEA based on hppy (Dme)
- Map4k2: implicated via orthology, IEA based on hppy (Dme)
- Map4k3: implicated via orthology, IEA based on hppy (Dme)
- Map4k5: implicated via orthology, IEA based on hppy (Dme)
- Mapk1 (mitogen-activated protein kinase 1): marker via orthology, IEA based on Mapk1 (Rno)
- Mapk10: implicated via orthology, IEA based on jnk-1 (Cel)
- Mapk3 (mitogen-activated protein kinase 3): marker via orthology, IEA based on Mapk3 (Rno)
- Mapk8: implicated via orthology, IEA based on Mapk8 (Rno), jnk-1 (Cel)
- Mapk9: implicated via orthology, IEA based on jnk-1 (Cel)
- Mb: marker via orthology, IEA based on MB (Hsa)
- Mc4r: implicated via orthology, IEA based on Mc4r (Rno)
- Mcm5: marker via orthology, IEA based on Mcm5 (Rno)
- Mgll: marker via orthology, IEA based on Mgll (Rno)
- Mki67: marker via orthology, IEA based on Mki67 (Rno)
- Mlxip: implicated via orthology, IEA based on Mondo (Dme)
- Mlxipl: implicated via orthology, IEA based on Mondo (Dme)
- Mmp2: marker via orthology, IEA based on Mmp2 (Rno)
- Mmp9: marker via orthology, IEA based on Mmp9 (Rno)
- Napepld: marker via orthology, IEA based on Napepld (Rno)
- Ncam1: marker via orthology, IEA based on Ncam1 (Rno)
- Ncstn: marker via orthology, IEA based on Ncstn (Rno)
- Ndufs2: implicated via orthology, IEA based on gas-1 (Cel)
- Ngf: marker via orthology, IEA based on NGF (Hsa), Ngf (Rno)
- Notch1: implicated via orthology, IEA based on N (Dme)
- Notch2: implicated via orthology, IEA based on N (Dme)
- Notch3: implicated via orthology, IEA based on N (Dme)
- Npy: implicated via orthology, IEA based on NPY (Hsa), Npy (Rno)
- Npy1r: implicated via orthology, IEA based on NPFR (Dme) | marker via orthology, IEA based on Npy1r (Rno)
- Npy4r: implicated via orthology, IEA based on NPFR (Dme)
- Npy5r: implicated via orthology, IEA based on npr-1 (Cel) | marker via orthology, IEA based on Npy5r (Rno)
- Npy6r: implicated via orthology, IEA based on NPFR (Dme)
- Nr3c1: implicated via orthology, IEA based on Nr3c1 (Rno)
- Nr3c2: implicated via orthology, IEA based on Nr3c2 (Rno)
- Nrg1: implicated via orthology, IEA based on NRG1 (Hsa)
- Ntf3: marker via orthology, IEA based on NTF3 (Hsa), Ntf3 (Rno)
- Ntrk2: marker via orthology, IEA based on Ntrk2 (Rno)
- Oprd1: marker via orthology, IEA based on Oprd1 (Rno) | implicated via orthology, IEA based on OPRD1 (Hsa), Oprd1 (Rno)
- Oprk1: implicated via orthology, IEA based on OPRK1 (Hsa) | marker via orthology, IEA based on Oprk1 (Rno)
- Oprl1: implicated via orthology, IEA based on Oprl1 (Rno)
- Oprm1: implicated via orthology, IEA based on OPRM1 (Hsa)
- Oxt: marker via orthology, IEA based on OXT (Hsa)
- Oxtr: implicated via orthology, IEA based on OXTR (Hsa)
- Pbrm1 (polybromo 1): implicated via orthology, IEA based on pbrm-1 (Cel)
- Pcsk2 (proprotein convertase subtilisin/kexin type 2): implicated via orthology, IEA based on egl-3 (Cel)
- Pdpk1: implicated via orthology, IEA based on Pdk1 (Dme)
- Pdyn: marker via orthology, IEA based on Pdyn (Rno) | implicated via orthology, IEA based on PDYN (Hsa)
- Penk: marker via orthology, IEA based on Penk (Rno)
- Per1: marker via orthology, IEA based on Per1 (Rno)
- Per2: marker via orthology, IEA based on Per2 (Rno)
- Per3: marker via orthology, IEA based on Per3 (Rno)
- Phf10: implicated via orthology, IEA based on phf-10 (Cel)
- Pik3cb (phosphatidylinositol-4,5-bisphosphate 3-kinase catalytic subunit beta): implicated via orthology, IEA based on Pi3K92E (Dme)
- Pik3cd: implicated via orthology, IEA based on Pi3K92E (Dme)
- Pnoc: implicated via orthology, IEA based on Pnoc (Rno)
- Pomc (pro-opiomelanocortin-alpha): marker via orthology, IEA based on Pomc (Rno)
- Ppara: marker via orthology, IEA based on Ppara (Rno)
- Ppp1r3b: implicated via orthology, IEA based on Gbs-70E (Dme)
- Ppp1r3c (protein phosphatase 1, regulatory subunit 3C): implicated via orthology, IEA based on Gbs-70E (Dme)
- Praf2: implicated via orthology, IEA based on Jwa (Dme)
- Prkaca: implicated via orthology, IEA based on Pka-C1 (Dme)
- Prkacb: implicated via orthology, IEA based on Pka-C1 (Dme)
- Prkca: implicated via orthology, IEA based on Pkc53E (Dme), inaC (Dme)
- Prkcb: implicated via orthology, IEA based on Pkc53E (Dme), inaC (Dme)
- Prkce: implicated via orthology, IEA based on Pkc98E (Dme)
- Prkcg: implicated via orthology, IEA based on Pkc53E (Dme), inaC (Dme)
- Prkch: implicated via orthology, IEA based on Pkc98E (Dme)
- Psd: implicated via orthology, IEA based on Efa6 (Dme)
- Psd2: implicated via orthology, IEA based on Efa6 (Dme)
- Psd3: implicated via orthology, IEA based on Efa6 (Dme)
- Psd4: implicated via orthology, IEA based on Efa6 (Dme)
- Psph: implicated via orthology, IEA based on aay (Dme)
- Rab3a: implicated via orthology, IEA based on rab-3 (Cel)
- Rab3b: implicated via orthology, IEA based on rab-3 (Cel)
- Rab3c: implicated via orthology, IEA based on rab-3 (Cel)
- Rab3d: implicated via orthology, IEA based on rab-3 (Cel)
- Rac1: implicated via orthology, IEA based on Rac1 (Dme)
- Rac2: implicated via orthology, IEA based on Rac1 (Dme)
- Rac3: implicated via orthology, IEA based on Rac1 (Dme)
- Rasa1: implicated via orthology, IEA based on vap (Dme)
- Rbfox1: implicated via orthology, IEA based on RBFOX1 (Hsa)
- Rbpj: implicated via orthology, IEA based on Su(H) (Dme)
- Rest: marker via orthology, IEA based on REST (Hsa)
- Rhbdl1: implicated via orthology, IEA based on rho (Dme)
- Rhbdl3: implicated via orthology, IEA based on rho (Dme)
- Riox1: implicated via orthology, IEA based on NO66 (Dme)
- Rpl18a: marker via orthology, IEA based on Rpl18a (Rno)
- Rsu1: implicated via orthology, IEA based on ics (Dme)
- Ryr1: implicated via orthology, IEA based on RyR (Dme)
- Ryr2: implicated via orthology, IEA based on RyR (Dme)
- Ryr3: implicated via orthology, IEA based on RyR (Dme)
- Sctr: implicated via orthology, IEA based on seb-3 (Cel)
- Sell: marker via orthology, IEA based on SELL (Hsa)
- Shmt1: implicated via orthology, IEA based on Shmt (Dme)
- Shmt2: implicated via orthology, IEA based on Shmt (Dme)
- Sirt1: implicated via orthology, IEA based on Sirt1 (Dme), sir-2.1 (Cel)
- Slc1a2: marker via orthology, IEA based on Slc1a2 (Rno)
- Slc32a1: implicated via orthology, IEA based on unc-47 (Cel)
- Slc6a4 (solute carrier family 6 (neurotransmitter transporter, serotonin), member 4): implicated via orthology, IEA based on SLC6A4 (Hsa)
- Smarca2: implicated via orthology, IEA based on swsn-4 (Cel)
- Smarca4: implicated via orthology, IEA based on swsn-4 (Cel)
- Smarcc1 (SWI/SNF related BAF chromatin remodeling complex subunit C1): implicated via orthology, IEA based on swsn-1 (Cel)
- Smarcc2: implicated via orthology, IEA based on swsn-1 (Cel)
- Smarcd1 (SWI/SNF related BAF chromatin remodeling complex subunit D1): implicated via orthology, IEA based on ham-3 (Cel), swsn-2.2 (Cel)
- Smarcd2: implicated via orthology, IEA based on ham-3 (Cel), swsn-2.2 (Cel)
- Smarcd3: implicated via orthology, IEA based on ham-3 (Cel), swsn-2.2 (Cel)
- Smarce1: implicated via orthology, IEA based on swsn-3 (Cel)
- Sod1: marker via orthology, IEA based on Sod1 (Rno)
- Sox2: marker via orthology, IEA based on Sox2 (Rno)
- Spi1: marker via orthology, IEA based on Spi1 (Rno)
- Srebf1: implicated via orthology, IEA based on sbp-1 (Cel)
- Srebf2: implicated via orthology, IEA based on sbp-1 (Cel) | marker via orthology, IEA based on Srebf2 (Rno)
- Srrm2: implicated via orthology, IEA based on Srrm234 (Dme)
- Ssh1: implicated via orthology, IEA based on ssh (Dme)
- Ssh2: implicated via orthology, IEA based on ssh (Dme)
- Ssh3: implicated via orthology, IEA based on ssh (Dme)
- St3gal2: marker via orthology, IEA based on St3gal2 (Rno)
- St6gal1: marker via orthology, IEA based on ST6GAL1 (Hsa)
- St6galnac2: marker via orthology, IEA based on St6galnac2 (Rno)
- Stxbp1 (syntaxin binding protein 1): implicated via orthology, IEA based on unc-18 (Cel)
- Stxbp2: implicated via orthology, IEA based on unc-18 (Cel)
- Syp (synaptophysin): marker via orthology, IEA based on Syp (Rno)
- Tgfb1: marker via orthology, IEA based on Tgfb1 (Rno)
- Timeless (timeless circadian clock 1): implicated via orthology, IEA based on TIMELESS (Hsa)
- Tlr2: marker via orthology, IEA based on TLR2 (Hsa), Tlr2 (Rno)
- Tlr3: marker via orthology, IEA based on TLR3 (Hsa)
- Tlr4: marker via orthology, IEA based on TLR4 (Hsa), Tlr4 (Rno); IEA based on TLR4 (Hsa)
- Tlr5: marker via orthology, IEA based on TLR5 (Hsa)
- Tlr6: marker via orthology, IEA based on TLR6 (Hsa)
- Tlr7: marker via orthology, IEA based on TLR7 (Hsa)
- Tlr8: marker via orthology, IEA based on TLR8 (Hsa)
- Tlr9: marker via orthology, IEA based on TLR9 (Hsa)
- Tnf: marker via orthology, IEA based on Tnf (Rno)
- Tph1: implicated via orthology, IEA based on TPH1 (Hsa), tph-1 (Cel)
- Tph2 (tryptophan hydroxylase 2): implicated via orthology, IEA based on TPH2 (Hsa), tph-1 (Cel) | marker via orthology, IEA based on TPH2 (Hsa), Tph2 (Rno)
- Unc13a: implicated via orthology, IEA based on unc-13 (Dme)
- Unc13b: implicated via orthology, IEA based on unc-13 (Dme)
- Unc13c: implicated via orthology, IEA based on unc-13 (Dme)
- Unc79: implicated via orthology, IEA based on unc-79 (Cel)
- Uty: implicated via orthology, IEA based on Utx (Dme)
- Vip: implicated via orthology, IEA based on VIP (Hsa)
- Vipr1: implicated via orthology, IEA based on seb-3 (Cel)
- Vwf: marker via orthology, IEA based on Vwf (Rno)
- Wdpcp: implicated via orthology, IEA based on frtz (Dme)
- Xrcc5: implicated via orthology, IEA based on Ku80 (Dme)

Identifier: DOID:1574
Synonyms: alcohol abuse; chronic alcoholic intoxication; ethanol abuse
Parent terms: is a substance abuse; is a Alcohol-Related Disorders
